Organism: Homo sapiens
Source: miEAA, miRTarBase mature

microRNAs (3):
- hsa-miR-98-5p
- hsa-miR-199a-5p
- hsa-miR-199a-3p

microRNA set: MED6
